# TRIAZOLAM

Organism: Homo sapiens
Source: Probes & Drugs

Targets (24):
- GABRA6 (gamma-aminobutyric acid type A receptor subunit alpha6): positive allosteric modulator; biochemical pActivity 7.39; drug target
- HTR2A (5-hydroxytryptamine receptor 2A): biochemical pActivity 5.5
- GABRD (gamma-aminobutyric acid type A receptor subunit delta): positive allosteric modulator; biochemical pActivity 7.39; drug target
- OPRK1 (opioid receptor kappa 1): biochemical pActivity 5.76
- PTAFR (platelet activating factor receptor): biochemical pActivity 5.88
- GABRE (gamma-aminobutyric acid type A receptor subunit epsilon): positive allosteric modulator; biochemical pActivity 7.39; drug target
- ADRA1A (adrenoceptor alpha 1A): cellular pActivity 4.85
- GABRB3 (gamma-aminobutyric acid type A receptor subunit beta3): biochemical pActivity 9.1
- GABRA3 (gamma-aminobutyric acid type A receptor subunit alpha3): biochemical pActivity 8.85
- GABRQ (gamma-aminobutyric acid type A receptor subunit theta): positive allosteric modulator; biochemical pActivity 7.39; drug target
- CCKAR (cholecystokinin A receptor): biochemical pActivity 4.41
- GABRA1 (gamma-aminobutyric acid type A receptor subunit alpha1): biochemical pActivity 9.1
- RORC (RAR related orphan receptor C): biochemical pActivity 6.1
- PDE4D (phosphodiesterase 4D): biochemical pActivity 4.48
- GABRG2 (gamma-aminobutyric acid type A receptor subunit gamma2): biochemical pActivity 9.1
- GABRA5 (gamma-aminobutyric acid type A receptor subunit alpha5): biochemical pActivity 8.81
- GABRP (gamma-aminobutyric acid type A receptor subunit pi): positive allosteric modulator; biochemical pActivity 7.39; drug target
- TSPO (translocator protein): modulator
- GABRG1 (gamma-aminobutyric acid type A receptor subunit gamma1): positive allosteric modulator; biochemical pActivity 7.39; drug target
- GABRB2 (gamma-aminobutyric acid type A receptor subunit beta2): positive allosteric modulator; biochemical pActivity 7.39; drug target
- GABRG3 (gamma-aminobutyric acid type A receptor subunit gamma3): positive allosteric modulator; biochemical pActivity 7.39; drug target
- GABRA4 (gamma-aminobutyric acid type A receptor subunit alpha4): positive allosteric modulator; biochemical pActivity 7.39; drug target
- GABRB1 (gamma-aminobutyric acid type A receptor subunit beta1): positive allosteric modulator; biochemical pActivity 7.39; drug target
- GABRA2 (gamma-aminobutyric acid type A receptor subunit alpha2): biochemical pActivity 9.23
